Set: GOBP_TRANSCRIPTION_INITIATION_AT_RNA_POLYMERASE_I_PROMOTER
Species: Mus musculus
Database: MSigDB 2026.2.Mm, GO biological process
Description: transcription initiation at RNA polymerase I promoter
Exact source: GO:0006361

Members (13):
- Rrn3 (RRN3 RNA polymerase I transcription factor homolog (yeast))
- Polr1g (RNA polymerase I subunit G)
- Ttf1 (transcription termination factor, RNA polymerase I)
- Cavin1 (caveolae associated 1)
- Ubtfl1 (upstream binding transcription factor, RNA polymerase I-like 1)
- Smarca4 (SWI/SNF related, matrix associated, actin dependent regulator of chromatin, subfamily a, member 4)
- Ubtf (upstream binding transcription factor, RNA polymerase I)
- Polr1e (polymerase (RNA) I polypeptide E)
- Lipe (lipase E, hormone sensitive type)
- Tbp (TATA box binding protein)
- Taf1b (TATA-box binding protein associated factor, RNA polymerase I, B)
- Taf1c (TATA-box binding protein associated factor, RNA polymerase I, C)
- Smarcb1 (SWI/SNF related BAF chromatin remodeling complex subunit B1)
